Organism: Mus musculus
Source: Alliance of Genome Resources curated wild-type expression (part 8 of 9)
Aspect: anatomical structure
Further genes annotated only to more specific terms: 3176

Genes expressed here, continued:
- Rps5 (ribosomal protein S5): (TS22, RNA in situ) PMID:12466854
- Rps6ka1: (TS23, RNA in situ) PMID:16602821; (TS19, RNA in situ) PMID:16602821
- Rps6ka2: (TS22, RNA in situ) PMID:14681479
- Rps6ka3: (TS19, RNA in situ) PMID:16602821; (TS23, RNA in situ) PMID:16602821
- Rptor: (TS23, RNA in situ) PMID:16602821; (TS19, RNA in situ) PMID:16602821
- Rrm1: (TS22, RNA in situ) PMID:14681479
- Rrm2: (TS22, RNA in situ) PMID:14681479; (TS23, RNA in situ) PMID:21267068
- Rrm2b: (TS22, RNA in situ) PMID:14681479
- Rrp8: (TS23, RNA in situ) PMID:16602821; (TS19, RNA in situ) PMID:16602821
- Rsf1 (remodeling and spacing factor 1): (TS21, RNA in situ) PMID:15618518
- Rsph1: (TS22, RNA in situ) PMID:14681479
- Rspo1: (TS20, RNA in situ) PMID:14732490
- Rspo2: (TS17, RNA in situ) PMID:17035101
- Rsrp1: (TS23, RNA in situ) PMID:16602821; (TS19, RNA in situ) PMID:16602821
- Rtl1: (TS20, RT-PCR) PMID:33484574; (TS17, RT-PCR) PMID:33484574; 8 more
- Rtn2: (TS22, RNA in situ) PMID:14681479; (TS23, RNA in situ) PMID:16602821; 2 more
- Rtn3: (TS21, RNA in situ) PMID:15618518; (TS27, RNA in situ) PMID:15618518
- Rtn4: (TS27, RNA in situ) PMID:15618518; (TS21, RT-PCR) PMID:22860215; 1 more
- Rubcn: (TS23, RNA in situ) PMID:16602821; (TS19, RNA in situ) PMID:16602821
- Rufy2: (TS27, RNA in situ) PMID:16033648; (TS21, RNA in situ) PMID:16033648
- Rufy3: (TS19, RNA in situ) PMID:16602821; (TS23, RNA in situ) PMID:16602821
- Rundc1: (TS19, RNA in situ) PMID:16602821; (TS23, RNA in situ) PMID:16602821
- Runx1: (TS28, knock-in reporter) PMID:21085653; (TS20, knock-in reporter) PMID:21085653; 7 more
- Runx1t1: (TS19, RNA in situ) PMID:20059953; (TS22, RNA in situ) PMID:14681479; 2 more
- Runx3: (TS21, RNA in situ) PMID:15618518
- Rwdd2b: (TS22, RNA in situ) PMID:12466854; (TS20, RNA in situ) PMID:10729227
- Rxra: (TS21, RNA in situ) PMID:15618518; (TS17, RNA in situ) PMID:15618518; 2 more
- Rxrb: (TS27, RNA in situ) PMID:15618518
- Rxrg: (TS23, RNA in situ) PMID:21267068; (TS22, RNA in situ) PMID:9682978; 2 more
- Rybp: (TS17, immunohistochemistry) PMID:16055728
- Ryk: (TS22, RNA in situ) PMID:14681479
- S100a10: (TS19, RNA in situ) PMID:16602821; (TS23, RNA in situ) PMID:16602821; 1 more
- S100b: (TS22, RNA in situ) PMID:12466854; (TS22, RNA in situ) PMID:14681479
- S1pr1 (sphingosine-1-phosphate receptor 1): (TS20, RNA in situ) PMID:18924241; (TS21, RNA in situ) PMID:12401212; 2 more
- S1pr2: (TS23, RNA in situ) PMID:16602821; (TS19, RNA in situ) PMID:16602821
- S1pr3: (TS23, RNA in situ) PMID:16602821; (TS19, RNA in situ) PMID:16602821
- S1pr4: (TS23, RNA in situ) PMID:16602821; (TS19, RNA in situ) PMID:18924241; 1 more
- S1pr5: (TS23, RNA in situ) PMID:16602821; (TS19, RNA in situ) PMID:16602821
- Safb (scaffold attachment factor B): (TS21, RNA in situ) PMID:16033648
- Sall1: (TS21, RNA in situ) PMID:11231076; (TS17, RNA in situ) PMID:11404093
- Sall2: (TS19, RNA in situ) PMID:16602821; (TS23, RNA in situ) PMID:16602821; 4 more
- Sall3: (TS20, RNA in situ) PMID:11231076
- Sall4: (TS19, RNA in situ) PMID:12826753; (TS19, RNA in situ) PMID:16602821; 1 more
- Samd3: (TS22, RNA in situ) PMID:14681479
- Sap18: (TS21, RNA in situ) PMID:15618518; (TS27, RNA in situ) PMID:15618518
- Sart3: (TS21, RNA in situ) PMID:16033648
- Sat1: (TS22, RNA in situ) PMID:14681479
- Satb1: (TS22, RNA in situ) PMID:14681479; (TS27, RNA in situ) PMID:15618518; 1 more
- Sbk1: (TS22, RNA in situ) PMID:14681479
- Scaf4: (TS22, RNA in situ) PMID:14681479; (TS22, RNA in situ) PMID:12466854
- Scaf8: (TS21, RNA in situ) PMID:16033648
- Scand1: (TS21, RNA in situ) PMID:16033648
- Scd1: (TS22, RNA in situ) PMID:14681479
- Scd2: (TS22, RNA in situ) PMID:14681479
- Scg2: (TS23, RNA in situ) PMID:16602821; (TS21, RNA in situ) PMID:17151281; 2 more
- Scg3: (TS23, RNA in situ) PMID:21267068
- Scly: (TS22, RNA in situ) PMID:14681479
- Scmh1: (TS17, RNA in situ) PMID:10653359
- Scpep1: (TS19, RNA in situ) PMID:16602821; (TS23, RNA in situ) PMID:16602821
- Scrib: (TS22, immunohistochemistry) PMID:28583412
- Scrn1: (TS23, RNA in situ) PMID:16602821; (TS19, RNA in situ) PMID:16602821
- Scrt1: (TS23, RNA in situ) PMID:16602821; (TS27, RNA in situ) PMID:16773660; 3 more
- Scrt2: (TS19, RNA in situ) PMID:16602821; (TS23, RNA in situ) PMID:16602821; 1 more
- Scube2: (TS20, RNA in situ) PMID:21822616; (TS17, RNA in situ) PMID:21822616; 1 more
- Scube3: (TS17, RNA in situ) PMID:17258941
- Sdc1: (TS17, immunohistochemistry) PMID:12761845
- Sdc2: (TS17, immunohistochemistry) PMID:12761845
- Sdc3: (TS17, immunohistochemistry) PMID:12761845
- Sdcbp: (TS23, RNA in situ) PMID:16602821; (TS19, RNA in situ) PMID:16602821
- Sdha: (TS22, RNA in situ) PMID:14681479
- Sdhb: (TS22, RNA in situ) PMID:14681479
- Sdhc: (TS22, RNA in situ) PMID:14681479
- Sdhd: (TS22, RNA in situ) PMID:14681479
- Sec23a: (TS19, RNA in situ) PMID:16602821; (TS23, RNA in situ) PMID:16602821
- Selenop: (TS17, RNA in situ) PMID:18956332
- Sem1: (TS22, RNA in situ) PMID:14681479
- Sema3a: (TS19, RNA in situ) PMID:16602821; (TS22, RNA in situ) PMID:14681479; 1 more
- Sema3b: (TS19, RNA in situ) PMID:16602821; (TS23, RNA in situ) PMID:16602821
- Sema3c: (TS19, RNA in situ) PMID:16602821; (TS23, RNA in situ) PMID:16602821; 1 more
- Sema4a: (TS23, RNA in situ) PMID:16602821; (TS19, RNA in situ) PMID:16602821
- Sema4b: (TS23, RNA in situ) PMID:16602821; (TS17, RNA in situ) PMID:8812066; 1 more
- Sema4c: (TS21, RNA in situ) PMID:11807023
- Sema4d: (TS23, RNA in situ) PMID:16602821; (TS19, RNA in situ) PMID:16602821
- Sema4f (sema domain, immunoglobulin domain (Ig), TM domain, and short cytoplasmic domain): (TS22, RNA in situ) PMID:21945643
- Sema4g (sema domain, immunoglobulin domain (Ig), transmembrane domain (TM) and short cytoplasmic domain, (semaphorin) 4G): (TS22, RNA in situ) PMID:10495281; (TS23, RNA in situ) PMID:21267068
- Sema5a: (TS22, RNA in situ) PMID:14681479; (TS23, RNA in situ) PMID:16602821; 1 more
- Sema6c (sema domain, transmembrane domain (TM), and cytoplasmic domain, (semaphorin) 6C): (TS27, western) PMID:17029982; (TS22, immunohistochemistry) PMID:17029982; 3 more
- Sema6d: (TS23, RNA in situ) PMID:16602821; (TS19, RNA in situ) PMID:16602821
- Sema7a: (TS23, RNA in situ) PMID:16602821; (TS22, RNA in situ) PMID:14681479; 1 more
- Senp2: (TS23, RNA in situ) PMID:16602821; (TS19, RNA in situ) PMID:16602821
- Septin3 (septin 3): (TS17, RNA in situ) PMID:10446280; (TS19, RNA in situ) PMID:16602821; 1 more
- Septin4 (septin 4): (TS23, RNA in situ) PMID:16602821; (TS19, RNA in situ) PMID:16602821
- Septin5 (septin 5): (TS20, knock-in reporter) PMID:24194600; (TS19, RNA in situ) PMID:10940632; 2 more
- Septin6: (TS23, RNA in situ) PMID:16602821; (TS19, RNA in situ) PMID:16602821
- Septin7: (TS22, RNA in situ) PMID:14681479
- Serf1: (TS19, RNA in situ) PMID:16602821; (TS23, RNA in situ) PMID:16602821
- Serpinf1 (serine (or cysteine) peptidase inhibitor, clade F, member 1): (TS19, RNA in situ) PMID:16602821; (TS23, RNA in situ) PMID:16602821; 1 more
- Serpinh1: (TS19, RNA in situ) PMID:16602821; (TS23, RNA in situ) PMID:16602821
- Sertad4b: (TS22, RNA in situ) PMID:14681479
- Sesn2: (TS23, RNA in situ) PMID:16602821; (TS19, RNA in situ) PMID:16602821
- Set: (TS26, RNA in situ) PMID:10847589; (TS21, RNA in situ) PMID:10847589; 1 more
- Setbp1: (TS19, RNA in situ) PMID:16602821; (TS23, RNA in situ) PMID:16602821
- Setd1b: (TS21, RNA in situ) PMID:16033648
- Setd4: (TS22, RNA in situ) PMID:12466854
- Setd5: (TS22, RNA in situ) PMID:14681479
- Setdb1 (SET domain, bifurcated 1): (TS23, RNA in situ) PMID:16602821; (TS19, RNA in situ) PMID:16602821
- Sez6: (TS23, RNA in situ) PMID:16602821; (TS23, RNA in situ) PMID:12351182; 1 more
- Sez6l: (TS19, RNA in situ) PMID:16602821; (TS23, RNA in situ) PMID:16602821
- Sf1: (TS19, RNA in situ) PMID:16602821; (TS19, RNA in situ) PMID:20059953; 4 more
- Sf3a1: (TS27, RNA in situ) PMID:16033648; (TS21, RNA in situ) PMID:16033648
- Sf3a3: (TS21, RNA in situ) PMID:16033648; (TS27, RNA in situ) PMID:16033648
- Sf3b1: (TS17, RNA in situ) PMID:11252167; (TS21, RNA in situ) PMID:16033648; 1 more
- Sf3b3: (TS21, RNA in situ) PMID:16033648; (TS27, RNA in situ) PMID:16033648
- Sf3b4: (TS27, RNA in situ) PMID:16033648; (TS21, RNA in situ) PMID:16033648
- Sf3b6: (TS21, RNA in situ) PMID:16033648
- Sfn: (TS22, RNA in situ) PMID:14681479
- Sfpq: (TS27, RNA in situ) PMID:16033648; (TS21, RNA in situ) PMID:16033648
- Sfrp1: (TS22, RNA in situ) PMID:14681479; (TS19, RNA in situ) PMID:9739103; 3 more
- Sfrp2: (TS17, RNA in situ) PMID:9739103; (TS17, RNA in situ) PMID:9853965; 6 more
- Sfrp4: (TS22, RNA in situ) PMID:14681479
- Sfrp5: (TS22, RNA in situ) PMID:14681479
- Sfswap: (TS19, RNA in situ) PMID:16602821; (TS23, RNA in situ) PMID:16602821
- Sgk3 (serum/glucocorticoid regulated kinase 3): (TS22, RNA in situ) PMID:14681479
- Sgpl1: (TS23, immunohistochemistry) PMID:23041657; (TS20, immunohistochemistry) PMID:23041657; 1 more
- Sh3bgr: (TS22, RNA in situ) PMID:14681479
- Sh3bp2: (TS23, RNA in situ) PMID:21267068
- Sh3gl2: (TS17, RNA in situ) PMID:10816441
- Sh3gl3: (TS17, RNA in situ) PMID:10816441
- Sh3pxd2b: (TS17, RNA in situ) PMID:20137777
- Sh3rf1 (SH3 domain containing ring finger 1): (TS21, RNA in situ) PMID:15618518
- Shh: (TS22, RNA in situ) PMID:14681479; (TS19, RNA in situ) PMID:8575293; 13 more
- Shisa3: (TS17, RNA in situ) PMID:17481602
- Shox2: (TS20, RT-PCR) PMID:25528224; (TS21, RNA in situ) PMID:15618518; 6 more
- Shroom1: (TS22, RNA in situ) PMID:14681479
- Shtn1: (TS23, RNA in situ) PMID:21267068
- Siae: (TS22, RNA in situ) PMID:14681479
- Siah1b: (TS22, RNA in situ) PMID:14681479
- Sik1: (TS22, RNA in situ) PMID:14681479
- Sim1: (TS19, RNA in situ) PMID:16602821; (TS23, RNA in situ) PMID:16602821; 1 more
- Sin3a: (TS19, RNA in situ) PMID:16602821; (TS23, RNA in situ) PMID:16602821
- Sin3b: (TS19, RNA in situ) PMID:16602821; (TS21, RNA in situ) PMID:15618518; 1 more
- Sirpa: (TS23, RNA in situ) PMID:16602821; (TS19, RNA in situ) PMID:16602821
- Sirt1: (TS20, immunohistochemistry) PMID:14706864; (TS21, immunohistochemistry) PMID:14706864; 3 more
- Sirt6: (TS23, RNA in situ) PMID:16602821; (TS19, RNA in situ) PMID:16602821
- Sirt7: (TS19, RNA in situ) PMID:16602821; (TS23, RNA in situ) PMID:16602821
- Six2: (TS17, RNA in situ) PMID:7720577; (TS27, RNA in situ) PMID:15618518; 2 more
- Six3: (TS23, RNA in situ) PMID:16602821; (TS19, RNA in situ) PMID:16602821
- Six5: (TS22, RNA in situ) PMID:14681479; (TS21, RNA in situ) PMID:15618518
- Six6 (sine oculis-related homeobox 6): (TS27, RNA in situ) PMID:15618518; (TS21, RNA in situ) PMID:15618518
- Skil: (TS23, RNA in situ) PMID:16602821; (TS19, RNA in situ) PMID:16602821
- Skor1: (TS19, RNA in situ) PMID:20059953
- Skp1: (TS27, RNA in situ) PMID:15618518; (TS21, RNA in situ) PMID:15618518
- Sla: (TS22, RNA in situ) PMID:14681479
- Slc12a5: (TS23, RNA in situ) PMID:16602821; (TS17, RNA in situ) PMID:14648690; 3 more
- Slc12a9: (TS22, RNA in situ) PMID:14681479
- Slc13a1: (TS22, RNA in situ) PMID:14681479
- Slc13a2: (TS22, RNA in situ) PMID:14681479
- Slc13a3: (TS19, RNA in situ) PMID:16602821; (TS23, RNA in situ) PMID:16602821
- Slc14a1: (TS22, RNA in situ) PMID:14681479
- Slc14a2: (TS22, RNA in situ) PMID:14681479
- Slc15a2 (solute carrier family 15 (H+/peptide transporter), member 2): (TS22, RNA in situ) PMID:14681479
- Slc16a1: (TS22, RNA in situ) PMID:14681479
- Slc16a14: (TS22, RNA in situ) PMID:14681479
- Slc16a3: (TS19, RNA in situ) PMID:16602821; (TS23, RNA in situ) PMID:16602821
- Slc16a6: (TS19, RNA in situ) PMID:16602821; (TS23, RNA in situ) PMID:16602821
- Slc17a6: (TS26, immunohistochemistry) PMID:20549744
- Slc18a2: (TS22, RNA in situ) PMID:14681479; (TS22, RNA in situ) PMID:23106268
- Slc19a1: (TS17, RNA in situ) PMID:12887734; (TS19, RNA in situ) PMID:12887734; 2 more
- Slc1a1: (TS19, RNA in situ) PMID:16602821; (TS23, RNA in situ) PMID:16602821; 1 more
- Slc1a6: (TS23, RNA in situ) PMID:16602821; (TS19, RNA in situ) PMID:16602821
- Slc20a1: (TS22, RNA in situ) PMID:14681479
- Slc22a13: (TS22, RNA in situ) PMID:14681479
- Slc22a17: (TS23, RNA in situ) PMID:16602821; (TS19, RNA in situ) PMID:16602821; 1 more
- Slc22a3: (TS20, RT-PCR) PMID:25642596
- Slc22a4: (TS23, RNA in situ) PMID:21267068
- Slc22a8: (TS22, RNA in situ) PMID:14681479
- Slc23a2: (TS23, RNA in situ) PMID:16602821; (TS19, RNA in situ) PMID:16602821
- Slc25a14: (TS23, RNA in situ) PMID:21267068
- Slc25a22: (TS22, RNA in situ) PMID:14681479
- Slc25a3: (TS22, RNA in situ) PMID:14681479
- Slc27a1: (TS22, RNA in situ) PMID:14681479
- Slc27a3: (TS22, RNA in situ) PMID:14681479
- Slc27a6: (TS22, RNA in situ) PMID:14681479
- Slc29a1: (TS23, RNA in situ) PMID:16602821; (TS19, RNA in situ) PMID:16602821
- Slc2a1: (TS22, immunohistochemistry) PMID:28126591; (TS20, immunohistochemistry) PMID:28126591
- Slc2a10: (TS22, RNA in situ) PMID:25391964
- Slc2a12: (TS23, RNA in situ) PMID:21267068; (TS22, RNA in situ) PMID:14681479
- Slc2a3: (TS19, RNA in situ) PMID:16602821; (TS23, RNA in situ) PMID:16602821
- Slc2a5: (TS23, RNA in situ) PMID:16602821; (TS19, RNA in situ) PMID:16602821
- Slc30a1 (solute carrier family 30 (zinc transporter), member 1): (TS22, RNA in situ) PMID:14681479
- Slc30a10: (TS19, RNA in situ) PMID:16602821; (TS23, RNA in situ) PMID:16602821
- Slc30a7 (solute carrier family 30 (zinc transporter), member 7): (TS27, RNA in situ) PMID:15618518
- Slc31a1: (TS22, RNA in situ) PMID:14681479
- Slc32a1: (TS23, RNA in situ) PMID:21267068; (TS23, RNA in situ) PMID:16602821; 3 more
- Slc35b4: (TS22, RNA in situ) PMID:14681479
- Slc35e4: (TS22, RNA in situ) PMID:14681479
- Slc35f2: (TS22, RNA in situ) PMID:14681479
- Slc35h1: (TS23, RNA in situ) PMID:16602821; (TS19, RNA in situ) PMID:16602821
- Slc37a4: (TS22, RNA in situ) PMID:14681479
- Slc38a10 (solute carrier family 38, member 10): (TS22, RNA in situ) PMID:14681479
- Slc38a7: (TS22, RNA in situ) PMID:14681479
- Slc39a1: (TS22, RNA in situ) PMID:14681479
- Slc39a12: (TS22, RNA in situ) PMID:14681479
- Slc39a3: (TS22, RNA in situ) PMID:14681479
- Slc41a3: (TS22, RNA in situ) PMID:14681479
- Slc43a3: (TS23, RNA in situ) PMID:16602821; (TS19, RNA in situ) PMID:16602821
- Slc45a2 (solute carrier family 45, member 2): (TS17, RNA in situ) PMID:12128226
- Slc45a4: (TS23, RNA in situ) PMID:16602821; (TS19, RNA in situ) PMID:16602821
- Slc4a10: (TS22, RNA in situ) PMID:14681479
- Slc4a3: (TS22, RNA in situ) PMID:14681479
- Slc4a8: (TS22, RNA in situ) PMID:14681479
- Slc5a3: (TS22, RNA in situ) PMID:14681479
- Slc67a1: (TS22, RNA in situ) PMID:14681479; (TS23, RNA in situ) PMID:21267068
- Slc6a1: (TS22, RNA in situ) PMID:14681479
- Slc6a17: (TS22, RNA in situ) PMID:14681479
- Slc6a4: (TS23, RNA in situ) PMID:16602821; (TS20, RNA in situ) PMID:17151281; 5 more
- Slc6a8: (TS22, RNA in situ) PMID:14681479
- Slc6a9: (TS23, RNA in situ) PMID:16602821
- Slc7a14: (TS23, RNA in situ) PMID:16602821; (TS19, RNA in situ) PMID:16602821
- Slc7a4: (TS23, RNA in situ) PMID:21267068; (TS22, RNA in situ) PMID:14681479
- Slc8a1: (TS22, RNA in situ) PMID:14681479
- Slc9a1: (TS22, RNA in situ) PMID:14681479
- Slco1c1: (TS19, RNA in situ) PMID:16602821; (TS23, RNA in situ) PMID:16602821; 1 more
- Slit1: (TS17, RNA in situ) PMID:10433822
- Slit2: (TS22, RNA in situ) PMID:14681479; (TS19, RNA in situ) PMID:10349621; 3 more
- Slitrk2: (TS23, RNA in situ) PMID:16602821; (TS19, RNA in situ) PMID:16602821
- Slk: (TS20, immunohistochemistry) PMID:12480135
- Sltm: (TS27, RNA in situ) PMID:16033648; (TS21, RNA in situ) PMID:16033648
- Slx9: (TS22, RNA in situ) PMID:12466854
- Smad1: (TS22, RNA in situ) PMID:14681479; (TS21, RNA in situ) PMID:9566949; 2 more
- Smad2: (TS23, RNA in situ) PMID:9566949; (TS17, RNA in situ) PMID:9566949; 2 more
- Smad3: (TS20, RNA in situ) PMID:11231077; (TS17, RNA in situ) PMID:20059953; 1 more
- Smad5: (TS22, RNA in situ) PMID:14681479
- Smad6: (TS19, RNA in situ) PMID:16602821; (TS23, RNA in situ) PMID:16602821
- Smad9: (TS19, knock-in reporter) PMID:16765933
- Smarca1: (TS23, RNA in situ) PMID:16602821; (TS19, RNA in situ) PMID:16602821
- Smarca4: (TS21, RNA in situ) PMID:15618518; (TS23, RNA in situ) PMID:21267068; 2 more
- Smarca5: (TS21, RNA in situ) PMID:15618518
- Smarcad1: (TS23, knock-in reporter) PMID:1489724; (TS20, RNA in situ) PMID:1489724; 2 more
- Smarcb1: (TS21, RNA in situ) PMID:15618518
- Smarcc1: (TS21, RNA in situ) PMID:15618518; (TS27, RNA in situ) PMID:15618518
- Smarcd1: (TS21, RNA in situ) PMID:15618518; (TS27, RNA in situ) PMID:15618518
- Smarcd3: (TS21, RNA in situ) PMID:15618518
- Smarce1: (TS27, RNA in situ) PMID:15618518; (TS21, RNA in situ) PMID:15618518
- Smc1a: (TS21, RNA in situ) PMID:26206533; (TS17, RNA in situ) PMID:26206533; 1 more
- Smc2 (structural maintenance of chromosomes 2): (TS22, RNA in situ) PMID:14681479
- Smc4: (TS22, RNA in situ) PMID:14681479
- Smim11 (small integral membrane protein 11): (TS22, RNA in situ) PMID:14681479; (TS22, RNA in situ) PMID:12466854
- Smo: (TS23, RNA in situ) PMID:16602821; (TS19, RNA in situ) PMID:16602821
- Smpd1 (sphingomyelin phosphodiesterase 1, acid lysosomal): (TS22, RNA in situ) PMID:14681479
- Smpd2: (TS22, RNA in situ) PMID:14681479
- Smpd3: (TS22, RNA in situ) PMID:14681479
- Smpd4 (sphingomyelin phosphodiesterase 4): (TS22, RNA in situ) PMID:14681479
- Smu1 (smu-1 suppressor of mec-8 and unc-52 homolog (C. elegans)): (TS23, RNA in situ) PMID:16602821; (TS19, RNA in situ) PMID:16602821
- Snai1: (TS27, RNA in situ) PMID:15618518
- Snai2: (TS27, RNA in situ) PMID:15618518
- Snap25 (synaptosomal-associated protein 25): (TS19, RNA in situ) PMID:16602821; (TS23, RNA in situ) PMID:21267068; 1 more
- Snap91: (TS19, RNA in situ) PMID:16602821; (TS23, RNA in situ) PMID:16602821
- Snca: (TS17, immunohistochemistry) PMID:19885730; (TS20, immunohistochemistry) PMID:19885730; 3 more
- Sncb: (TS23, RNA in situ) PMID:16602821; (TS19, RNA in situ) PMID:16602821
- Sncg: (TS19, RNA in situ) PMID:16602821; (TS27, western) PMID:9801372; 2 more
- Snd1: (TS27, RNA in situ) PMID:16033648; (TS21, RNA in situ) PMID:16033648
- Snhg1: (TS19, RNA in situ) PMID:16602821; (TS23, RNA in situ) PMID:16602821
- Snhg8: (TS22, RNA in situ) PMID:14681479
- Snrk: (TS23, RNA in situ) PMID:16602821; (TS19, RNA in situ) PMID:16602821
- Snrnp200: (TS27, RNA in situ) PMID:16033648; (TS21, RNA in situ) PMID:16033648
- Snrnp35 (small nuclear ribonucleoprotein 35 (U11/U12)): (TS21, RNA in situ) PMID:16033648
- Snrnp70: (TS21, RNA in situ) PMID:16033648; (TS27, RNA in situ) PMID:16033648
- Snrpa: (TS21, RNA in situ) PMID:16033648
- Snrpa1: (TS21, RNA in situ) PMID:16033648; (TS27, RNA in situ) PMID:16033648
- Snrpe: (TS19, RNA in situ) PMID:16602821; (TS21, RNA in situ) PMID:16033648; 1 more
- Snrpf: (TS21, RNA in situ) PMID:16033648; (TS27, RNA in situ) PMID:16033648
- Snrpg: (TS27, RNA in situ) PMID:16033648; (TS21, RNA in situ) PMID:16033648
- Snrpn: (TS23, RNA in situ) PMID:21267068
- Snurf: (TS23, RNA in situ) PMID:21267068
- Snw1 (SNW domain containing 1): (TS22, RNA in situ) PMID:14681479
- Snx30: (TS22, RNA in situ) PMID:14681479
- Snx5: (TS23, RNA in situ) PMID:16602821; (TS19, RNA in situ) PMID:16602821
- Sod1: (TS19, RNA in situ) PMID:17786570; (TS19, RNA in situ) PMID:16602821; 4 more
- Sod2 (superoxide dismutase 2, mitochondrial): (TS22, RNA in situ) PMID:14681479
- Sod3: (TS17, RNA in situ) PMID:21156216; (TS22, RNA in situ) PMID:14681479
- Son: (TS27, RNA in situ) PMID:16033648; (TS21, RNA in situ) PMID:16033648; 2 more
- Sorbs1: (TS23, RNA in situ) PMID:16602821; (TS19, RNA in situ) PMID:16602821
- Sorbs3: (TS20, RNA in situ) PMID:11472845
- Sorcs2: (TS22, RNA in situ) PMID:11165493
- Sorl1: (TS17, RNA in situ) PMID:9510025
- Sort1: (TS23, RNA in situ) PMID:16602821; (TS19, RNA in situ) PMID:16602821
- Sos1: (TS19, RNA in situ) PMID:16602821; (TS23, RNA in situ) PMID:16602821
- Sostdc1: (TS19, RNA in situ) PMID:16602821; (TS23, RNA in situ) PMID:16602821
- Sox1: (TS22, RNA in situ) PMID:14681479
- Sox10: (TS26, RNA in situ) PMID:11955448; (TS21, RNA in situ) PMID:15618518; 1 more
- Sox11: (TS22, RNA in situ) PMID:14681479; (TS19, RNA in situ) PMID:16602821; 2 more
- Sox13: (TS17, RNA in situ) PMID:15618518; (TS23, immunohistochemistry) PMID:15896852; 2 more
- Sox14: (TS27, RNA in situ) PMID:15618518; (TS19, RNA in situ) PMID:10723729; 3 more
- Sox17: (TS19, RNA in situ) PMID:16602821; (TS23, RNA in situ) PMID:16602821
- Sox2: (TS17, RNA in situ) PMID:20059953; (TS17, RNA in situ) PMID:15618518; 6 more
- Sox21: (TS21, RNA in situ) PMID:15618518; (TS27, RNA in situ) PMID:15618518
- Sox3: (TS17, RNA in situ) PMID:8625802
- Sox4 (SRY (sex determining region Y)-box 4): (TS27, RNA in situ) PMID:15618518; (TS22, RNA in situ) PMID:14681479; 1 more
- Sox5: (TS22, RNA in situ) PMID:14681479; (TS21, RNA in situ) PMID:15618518; 1 more
- Sox6: (TS17, RNA in situ) PMID:7567444
- Sox7: (TS21, RNA in situ) PMID:15618518
- Sox8 (SRY (sex determining region Y)-box 8): (TS17, knock-in reporter) PMID:19638316; (TS19, knock-in reporter) PMID:11564878; 2 more
- Sox9: (TS17, RNA in situ) PMID:15618518; (TS27, RNA in situ) PMID:15618518; 5 more
- Sp1: (TS21, RNase protection) PMID:1989904; (TS21, RNA in situ) PMID:15618518
- Sp3 (trans-acting transcription factor 3): (TS21, RNA in situ) PMID:15618518
- Sp7: (TS27, RNA in situ) PMID:15618518
- Spaar: (TS23, RNA in situ) PMID:21267068
- Spag5: (TS22, RNA in situ) PMID:14681479
- Spag9: (TS23, RNA in situ) PMID:16602821; (TS19, RNA in situ) PMID:16602821
- Sparc: (TS21, immunohistochemistry) PMID:18366138
- Sparcl1: (TS19, RNA in situ) PMID:16602821; (TS23, RNA in situ) PMID:16602821
- Spast: (TS22, RNA in situ) PMID:14681479
- Spata2: (TS23, RNA in situ) PMID:16602821; (TS19, RNA in situ) PMID:16602821
- Spatc1l: (TS22, RNA in situ) PMID:12466854
- Spcs2: (TS22, RNA in situ) PMID:14681479
- Spdef: (TS22, RNA in situ) PMID:14681479
- Spen: (TS27, RNA in situ) PMID:16033648; (TS21, RNA in situ) PMID:16033648
- Spi1: (TS22, RNA in situ) PMID:14681479
- Spire2: (TS21, RNA in situ) PMID:20723621; (TS19, RNA in situ) PMID:20723621; 1 more
- Spock1: (TS23, RNA in situ) PMID:21267068
- Spock3: (TS19, RNA in situ) PMID:16602821; (TS23, RNA in situ) PMID:16602821
- Spon1: (TS19, RNA in situ) PMID:15163631; (TS20, RNA in situ) PMID:10409509; 1 more
- Sppl3: (TS19, RNA in situ) PMID:16602821; (TS23, RNA in situ) PMID:16602821
- Spr: (TS22, RNA in situ) PMID:14681479
- Spred2: (TS17, knock-in reporter) PMID:20882678
- Sprr1a: (TS22, RNA in situ) PMID:14681479
- Sprr2a1: (TS23, RNA in situ) PMID:16602821; (TS19, RNA in situ) PMID:16602821
- Spry1 (sprouty RTK signaling antagonist 1): (TS17, RNA in situ) PMID:16651541; (TS20, RNA in situ) PMID:17150206
- Spry2 (sprouty RTK signaling antagonist 2): (TS23, RNA in situ) PMID:11960706; (TS17, RNA in situ) PMID:16651541; 1 more
- Spry4: (TS17, RNA in situ) PMID:16651541
- Sptlc2: (TS22, RNA in situ) PMID:14681479
- Sqstm1: (TS21, RNA in situ) PMID:15618518; (TS19, RNA in situ) PMID:20059953
- Srebf1: (TS27, RNA in situ) PMID:15618518; (TS22, RNA in situ) PMID:14681479; 1 more
- Srebf2: (TS19, RNA in situ) PMID:20059953
- Srek1: (TS27, RNA in situ) PMID:16033648; (TS21, RNA in situ) PMID:16033648
- Srek1ip1: (TS27, RNA in situ) PMID:16033648; (TS21, RNA in situ) PMID:16033648
- Srgap2: (TS19, RNA in situ) PMID:16602821; (TS23, RNA in situ) PMID:16602821
- Srgap3: (TS23, RNA in situ) PMID:16602821; (TS22, RNA in situ) PMID:14681479; 1 more
- Srm: (TS22, RNA in situ) PMID:14681479
- Srpk1: (TS22, RNA in situ) PMID:14681479
- Srrm1: (TS23, RNA in situ) PMID:16602821; (TS27, RNA in situ) PMID:16033648; 2 more
- Srsf1: (TS23, RNA in situ) PMID:16602821; (TS19, RNA in situ) PMID:16602821; 2 more
- Srsf10: (TS21, RNA in situ) PMID:16033648; (TS17, RNA in situ) PMID:20059953; 1 more
- Srsf11: (TS27, RNA in situ) PMID:16033648; (TS21, RNA in situ) PMID:16033648
- Srsf2: (TS21, RNA in situ) PMID:16033648; (TS27, RNA in situ) PMID:16033648
- Srsf4 (serine and arginine-rich splicing factor 4): (TS21, RNA in situ) PMID:16033648; (TS27, RNA in situ) PMID:16033648
- Srsf5: (TS21, RNA in situ) PMID:16033648; (TS27, RNA in situ) PMID:16033648
- Srsf6: (TS21, RNA in situ) PMID:16033648; (TS27, RNA in situ) PMID:16033648
- Srsf7: (TS21, RNA in situ) PMID:16033648
- Ssb: (TS27, RNA in situ) PMID:16033648; (TS21, RNA in situ) PMID:16033648
- Ssbp2: (TS23, RNA in situ) PMID:21267068
- Ssbp3: (TS23, RNA in situ) PMID:16602821; (TS19, RNA in situ) PMID:16602821
- Sst: (TS22, RNA in situ) PMID:14681479
- Sstr1 (somatostatin receptor 1): (TS19, RNA in situ) PMID:16602821; (TS23, RNA in situ) PMID:16602821
- Sstr2: (TS19, RNA in situ) PMID:16602821; (TS23, RNA in situ) PMID:16602821
- Sstr4: (TS23, RNA in situ) PMID:16602821
- St18: (TS20, RNA in situ) PMID:24214099; (TS21, RNA in situ) PMID:24214099; 2 more
- St3gal1: (TS22, RNA in situ) PMID:14681479
- St3gal3: (TS22, RNA in situ) PMID:14681479
- St6gal1: (TS22, RNA in situ) PMID:14681479
- St6galnac3: (TS22, RNA in situ) PMID:14681479
- St6galnac4: (TS22, RNA in situ) PMID:14681479
- St6galnac5: (TS22, RNA in situ) PMID:14681479
- St8sia1: (TS22, RNA in situ) PMID:14681479
- St8sia2: (TS23, RNA in situ) PMID:16602821; (TS19, RNA in situ) PMID:16602821
- Stat2: (TS21, RNA in situ) PMID:15618518
- Stat3: (TS17, immunohistochemistry) PMID:15366002; (TS21, RNA in situ) PMID:15618518; 2 more
- Stat5a: (TS21, RNA in situ) PMID:15618518; (TS23, RNA in situ) PMID:16602821; 1 more
- Stat5b: (TS21, RNA in situ) PMID:15618518
- Stau1: (TS23, RNA in situ) PMID:16602821; (TS27, RNA in situ) PMID:16033648; 2 more
- Stau2: (TS23, RNA in situ) PMID:16602821; (TS21, RNA in situ) PMID:16033648; 2 more
- Steap1: (TS23, RNA in situ) PMID:16602821; (TS19, RNA in situ) PMID:16602821
- Stil (Scl/Tal1 interrupting locus): (TS22, RNA in situ) PMID:14681479
- Stk25: (TS22, RNA in situ) PMID:14681479
- Stk33: (TS23, immunohistochemistry) PMID:16176263
- Stk36: (TS21, RNA in situ) PMID:10806483
- Stmn2: (TS23, RNA in situ) PMID:21267068
- Stmn3 (stathmin-like 3): (TS22, RNA in situ) PMID:14681479
- Stmn4: (TS22, RNA in situ) PMID:14681479
- Stra6: (TS19, RNA in situ) PMID:16602821; (TS23, RNA in situ) PMID:16602821
- Stradb: (TS19, RNA in situ) PMID:16602821; (TS23, RNA in situ) PMID:16602821
- Strap: (TS17, RNA in situ) PMID:20059953
- Strbp (spermatid perinuclear RNA binding protein): (TS27, RNA in situ) PMID:16033648; (TS21, RNA in situ) PMID:16033648
- Strn: (TS19, RNA in situ) PMID:16602821; (TS23, RNA in situ) PMID:16602821
- Sts: (TS26, RNase protection) PMID:9348204
- Stx3 (syntaxin 3): (TS23, RNA in situ) PMID:16602821; (TS19, RNA in situ) PMID:16602821
- Stx4a: (TS19, RNA in situ) PMID:16602821; (TS23, RNA in situ) PMID:16602821
- Stx7: (TS23, RNA in situ) PMID:21267068
- Stxbp1: (TS28, western) PMID:32073399
- Sub1: (TS21, RNA in situ) PMID:16033648; (TS27, RNA in situ) PMID:16033648
- Sucla2 (succinate-Coenzyme A ligase, ADP-forming, beta subunit): (TS22, RNA in situ) PMID:14681479
- Suclg1: (TS22, RNA in situ) PMID:14681479
- Suclg2: (TS22, RNA in situ) PMID:14681479
- Sufu: (TS19, RNA in situ) PMID:16602821; (TS23, RNA in situ) PMID:16602821
- Sulf1: (TS17, RNA in situ) PMID:17116694
- Sulf2: (TS17, RNA in situ) PMID:17116694
- Sult2b1: (TS22, RNA in situ) PMID:14681479
- Suox: (TS22, RNA in situ) PMID:14681479
- Supt16: (TS17, RNA in situ) PMID:20059953
- Supt5: (TS27, RNA in situ) PMID:15618518
- Supt6: (TS27, RNA in situ) PMID:16033648
- Supt7l: (TS21, RNA in situ) PMID:16033648; (TS27, RNA in situ) PMID:16033648
- Suv39h1: (TS23, RNA in situ) PMID:16602821; (TS19, RNA in situ) PMID:16602821
- Suz12: (TS19, RNA in situ) PMID:24711647
- Sv2a: (TS22, RNA in situ) PMID:14681479
- Sv2b: (TS22, RNA in situ) PMID:14681479
- Sv2c: (TS22, RNA in situ) PMID:14681479
- Svop: (TS28, RT-PCR) PMID:19013223; (TS22, RNA in situ) PMID:14681479; 1 more
- Sybu: (TS23, RNA in situ) PMID:21267068
- Syn2 (synapsin II): (TS23, RNA in situ) PMID:16602821
- Syncrip: (TS27, RNA in situ) PMID:16033648; (TS22, RNA in situ) PMID:14681479; 1 more
- Syne1: (TS22, RNA in situ) PMID:14681479
- Syne2: (TS22, RNA in situ) PMID:14681479
- Syngr3: (TS23, RNA in situ) PMID:21267068; (TS23, RNA in situ) PMID:16602821
- Synj1: (TS22, RNA in situ) PMID:12466854; (TS22, RNA in situ) PMID:14681479
- Synpr: (TS23, RNA in situ) PMID:21267068
- Syp: (TS19, RNA in situ) PMID:16602821; (TS28, western) PMID:15862624; 1 more
- Syt1 (synaptotagmin I): (TS23, RNA in situ) PMID:21267068; (TS22, RNA in situ) PMID:14681479; 1 more
- Syt10: (TS22, RNA in situ) PMID:14681479
- Syt11: (TS22, RNA in situ) PMID:14681479
- Syt13: (TS22, RNA in situ) PMID:14681479
- Syt2: (TS22, RNA in situ) PMID:14681479
- Syt3: (TS22, RNA in situ) PMID:14681479
- Syt4: (TS22, RNA in situ) PMID:14681479
- Syt5: (TS22, RNA in situ) PMID:14681479
- Syt6: (TS22, RNA in situ) PMID:14681479
- Syt7: (TS22, RNA in situ) PMID:14681479
- Tab2: (TS22, RNA in situ) PMID:14681479
- Tac1: (TS22, RNA in situ) PMID:14681479; (TS28, RNA in situ) PMID:15226823
- Tacc2: (TS27, RNA in situ) PMID:15618518; (TS21, RNA in situ) PMID:15618518
- Tacr1: (TS22, RNA in situ) PMID:14681479
- Tacr3: (TS22, RNA in situ) PMID:14681479
- Taf1: (TS19, RNA in situ) PMID:20059953; (TS17, RNA in situ) PMID:20059953; 2 more

Structure: hindbrain
Identifier: EMAPA:16916
Parent terms: part of brain
Child terms with annotated genes: 4th ventricle (222); metencephalon (6136); myelencephalon (225); medulla oblongata (2893); hindbrain meninges (158); 4th ventricle choroid plexus (333); rhombomere (214); hindbrain roof plate (37); hindbrain roof (21); hindbrain lateral wall (6097); hindbrain floor plate (59); hindbrain vascular element (4); pontomedullary hindbrain (1)
